Organism: Homo sapiens
Source: Enrichr library Jensen COMPARTMENTS
Set type: proteins located in a subcellular compartment
Resource: http://compartments.jensenlab.org/

Genes (28):
- AQP1 (aquaporin 1 (Colton blood group))
- AQP5 (aquaporin 5)
- BMPR2 (bone morphogenetic protein receptor type 2)
- C5AR2 (complement C5a receptor 2)
- CD34 (CD34 molecule)
- CEACAM1 (CEA cell adhesion molecule 1)
- CLCA2 (chloride channel accessory 2)
- CLDN4 (claudin 4)
- DST (dystonin)
- EPS15 (epidermal growth factor receptor pathway substrate 15)
- ERBIN (erbb2 interacting protein)
- ITGA6 (integrin subunit alpha 6)
- ITGA9 (integrin subunit alpha 9)
- KCNQ4 (potassium voltage-gated channel subfamily Q member 4)
- LDLRAP1 (low density lipoprotein receptor adaptor protein 1)
- MET (MET proto-oncogene, receptor tyrosine kinase)
- MUC20 (mucin 20, cell surface associated)
- MYO1A (myosin IA)
- MYO1C (myosin IC)
- P2RY12 (purinergic receptor P2Y12)
- PKD2 (polycystin 2, transient receptor potential cation channel)
- SHROOM4 (shroom family member 4)
- SLC23A1 (solute carrier family 23 member 1)
- SLC23A2 (solute carrier family 23 member 2)
- SLC27A5 (solute carrier family 27 member 5)
- TACSTD2 (tumor associated calcium signal transducer 2)
- TEK (TEK receptor tyrosine kinase)
- TF (transferrin)

Gene set: Basal plasma membrane
